Organism: Rattus norvegicus
Source: Rat Genome Database disease ontology annotations
Evidence codes: ISO sequence orthology; ISS sequence or structural similarity

Genes annotated directly (1):
- Slc19a3 (solute carrier family 19 member 3): ISO from OMIM; ISO from CTD PMID:15871139; ISO from ClinVar PMID:15871139; 1 more

Disease: biotin-responsive basal ganglia disease
A basal ganglia disease that is characterized by recurrent subacute encephalopathy, has symptom confusion, has symptom seizure, has symptom ataxia, has symptom dystonia, has symptom supranuclear facial palsy, has symptom external ophthalmoplegia, and has symptom dysphagia.
Identifier: DOID:0050659
Synonyms: BBGD; BBTGD; biotin ganglia disease, biotin-thiamine responsive; biotin-thiamine-responsive basal ganglia disease; BTBGD; encephalopathy, thiamine-responsive
Parent terms: is a basal ganglia disease
